Organism: Homo sapiens
Source: ChEA3 tissue library, endocrine glands
Content: genes co-expressed with the factor in samples of this tissue

Co-expressed genes (300):
MRO ZNF626 ZNF248 NSD1 UBR2 TFB1M CDH12P2 RNF130 IFT74 C12orf76 TTC21B ZNF418 NME9 ANXA13 TBCK INTU AKR1B15 SPEF2 ZC3H14 SPATA6L RNF144B ZNF91 ZNF280D MPPE1 CALCRL
SLC22A9 RP11-176H8.1 COX7CP1 STK33 ZC3H11D CH17-64J14.4 CLEC7A SENP7 FEZ1 SPATA6 NPM1P33 PHF12 CHD9 HSF2BP FGF13 ACSM6 VPS8 APBB2 KCNK10 NCR1 RP11-64K7.1 FHIT AC010468.1 MARK3P1 CTD-2554C21.2
NTAN1P2 GATM LRRC37A16P NAPEPLD PHB1P7 G6PC1 FAM180B RPL12P4 STOX2 UNC13C ZNF662 N4BP2L2 SIGLEC1 HEMK1 USP4 ANGEL2 EFHC1 RP11-82O19.2 UBE3B NPHP1 CD33 NEGR1 DYNAP TUBGCP5 CATSPER2
NPIPB4 ZNF33A NHLRC3 ARSG CUBN BANF1P4 ZNF354C RP11-40B20.1 DCX ZNF75D MTHFR NUDT16L2P CAMK1D DUTP8 ZNF37A DPY19L3 CTD-2313J17.3 CFLAR RP11-1319K7.1 RP11-195E2.2 RP11-467H10.1 IFT88 PRSS46P OFD1 N4BP2
FANCL PGAP1 FAM74A4 OR10AE1P FAM50B TTC21A RPL7L1P9 ERCC6 RP3-497J21.1 ITSN1 RP11-415D17.1 RNASEH2B ANKRD36 RP11-1195F20.7 TARBP1 EPC2 NEIL2 ASPA MTND1P11 ZNRF3 RP11-134E15.1 RP11-33B1.1 ZNF107 MLH1 RFTN2
TRMT9B SNHG28 RPS6KL1 CD200R1L ACTG1P10 ATAD2B SIGLEC14 AC019050.1 GABRA6 AC006978.6 RP11-139K1.2 CD200R1 XKR5 RP11-79D8.2 RP11-439E19.6 CNOT10 FAM228B CPLANE1 GAPDHP71 ZNF483 RP11-157J24.1 PHB1P19 RGPD6 SIGLEC29P GTF2H2C_2
GLULP3 RBMXL2 KRTAP4-11 INSL6 N4BP2L1 SPIC FOLR2 ZNF479 RP11-814E24.3 GCNT1P1 SYF2P2 RANP8 PRELID3BP3 MTND6P7 RP11-466C23.5 GOLGA2P5 RPL35P6 SUCNR1 RP11-136I14.3 RP11-501C14.7 FGL1 RPL35AP3 RP11-551L14.4 WBP1LP7 JAML
UBE2V2P2 NKTR TRAPPC2 TMIGD3 RP11-312A15.3 RP4-706A16.3 RP11-188C12.2 SLC33A1 WDR45BP1 RHOXF1 MTCO1P17 PPP5D1P RP11-534I8.1 SEPTIN7P5 HPGDS SNRPCP4 CYP2A6 RP1-121G13.3 CAPS2 GTF2IRD2B LIPT1P1 SCFD1 FCGR3A AL031601.4 HMGB3P23
DHTKD1 SNX19P1 OR2T2 LGALS9B OMA1 ALG13 AC069154.4 RP11-139E19.2 P2RY10BP OR2AF1P CCSER1 RP11-458I7.1 DENND11 HSPE1P27 KIAA0825 AMY2B AC009950.1 ECHDC2 ZNF471 GPR34 MLLT10 PPATP1 XAF1 PIP5K1P2 CTD-2311A18.1
ZNF655 AC015688.3 IFT172 GSTP1P1 AP000705.8 MIA-RAB4B RPSAP60 CCDC125 RP11-204K16.1 CXCR2P1 ANAPC15 FNBP4 DAB2 CTD-2139B15.1 CTA-246H3.11 NUGGC ZNF875 RPSAP51 RP4-717M23.2 AC009245.3 DCLRE1CP1 TNRC6B RP11-453N18.1 RP4-595K12.2 ZSCAN23
ZNF200 PALD1 KBTBD7 KRT18P26 SCO1 TCEAL7 CDKL3 NPM1P17 RP11-848G14.5 AKAP13 HNRNPA1P31 ATXN3 B9D2 GIMAP1 PHF14 RPL31P12 HAVCR2 AC005017.2 OR10AA1P ERVW-1 ODF1 GPBAR1 CT45A7 TKTL1 ASAH1
RUBCNL ZFAND1 GAB3 RPL36AP10 WDR37 SGSM1 RPS3AP41 ARID1B CTD-2537I9.19 RP11-364P2.2 BRD7 GLUL NOAZFP BLTP1 ZCCHC8 CFAP70 RAB6C-AS1 RP11-329A14.1 BMPR1A LRRC37A6P RALGAPA2 ARHGAP25 OSBPL1A MDM4 SLC15A5

Transcription factor: CARF (calcium responsive transcription factor)
